mmu-miR-145
Mus musculus, miRecords validated targets

Validated targets (2):
- Hoxa9 (homeobox A9): PMID 18474618
- Sox9 (SRY (sex determining region Y)-box 9): PMID 21799743
